Gene list: Contraceptives, Oral
Species: Homo sapiens
Database: Harmonizome dataset CTD Gene-Chemical Interactions
Link: http://ctdbase.org/detail.go?type=chem&acc=D003276
Set type: chemical
Association: gene-chemical associations by manual literature curation
Measurement: association by literature curation

Genes (14):
- CYP1A2 (cytochrome P450 family 1 subfamily A member 2)
- DBH (dopamine beta-hydroxylase)
- F10 (coagulation factor X)
- F2 (coagulation factor II, thrombin)
- F7 (coagulation factor VII)
- F8 (coagulation factor VIII)
- F9 (coagulation factor IX)
- MKI67 (marker of proliferation Ki-67)
- PLG (plasminogen)
- PRL (prolactin)
- PROC (protein C, inactivator of coagulation factors Va and VIIIa)
- PROS1 (protein S)
- REN (renin)
- SERPINC1 (serpin family C member 1)
